GO term: glucan endo-1,6-beta-glucosidase activity
Species: Aspergillus nidulans FGSC A4
Database: Gene Ontology annotations
Description: Catalysis of the random hydrolysis of (1->6) linkages in (1->6)-beta-D-glucans.
Identifier: GO:0046557
Synonyms: endo-(1,6)-beta-D-glucanase activity
Parent terms: is a beta-glucosidase activity
Aspect: molecular function
Evidence codes: IDA direct assay; IEA electronic annotation

Genes annotated directly (2):
- exgB: enables, IDA PMID:16844780; IEA
- ANIA_03774 (alpha/beta hydrolase): enables, IDA PMID:16844780
